microRNA set: CLMP
Species: Homo sapiens
Database: miEAA, miRTarBase mature

microRNAs (28):
- hsa-miR-7111-3p
- hsa-miR-3685
- hsa-miR-155-3p
- hsa-miR-6881-3p
- hsa-miR-3193
- hsa-miR-6512-3p
- hsa-miR-1283
- hsa-miR-4635
- hsa-miR-7703
- hsa-miR-596
- hsa-miR-4520-5p
- hsa-miR-508-5p
- hsa-miR-124-3p
- hsa-miR-6780a-3p
- hsa-miR-670-3p
- hsa-miR-122-3p
- hsa-miR-877-3p
- hsa-miR-324-5p
- hsa-miR-4252
- hsa-miR-524-5p
- hsa-miR-20a-3p
- hsa-miR-382-3p
- hsa-miR-766-3p
- hsa-miR-6720-5p
- hsa-miR-6849-3p
- hsa-miR-4793-3p
- hsa-miR-1238-3p
- hsa-miR-520d-5p
